Organism: Xenopus tropicalis
Source: Gene Ontology annotations
Aspect: biological process
Evidence codes: IBA biological aspect of ancestor

Genes annotated directly: involved in, IBA (7):
- arhgap17 (Rho GTPase activating protein 17)
- arhgap29 (Rho GTPase activating protein 29)
- gmip (GEM interacting protein)
- sh3bp1 (SH3-domain binding protein 1)
- arhgap25 (Rho GTPase activating protein 25)
- arhgap22 (Rho GTPase activating protein 22)
- arhgap45 (Rho GTPase activating protein 45)

Further genes annotated to more specific terms (19):
- arhgap24 (Rho GTPase activating protein 24)
- arhgap44 (Rho GTPase activating protein 44)
- ccdc125 (coiled-coil domain containing 125)
- cul3 (cullin 3)
- flcn (folliculin)
- kctd10 (potassium channel tetramerization domain containing 10)
- lztr1 (leucine zipper like post translational regulator 1)
- rasa2 (RAS p21 protein activator 2)
- rasa3 (RAS p21 protein activator 3)
- rasa4 (RAS p21 protein activator 4)
- rasal1 (RAS protein activator like 1 (GAP1 like))
- rasip1 (Ras interacting protein 1)
- spry1 (sprouty RTK signaling antagonist 1)
- spry2 (sprouty RTK signaling antagonist 2)
- spry3 (sprouty RTK signaling antagonist 3)
- spry4 (sprouty RTK signaling antagonist 4)
- stambp (STAM binding protein)
- syngap1 (synaptic Ras GTPase activating protein 1)
- tnfaip1 (TNF alpha induced protein 1)

GO term: negative regulation of small GTPase mediated signal transduction
Any process that stops, prevents, or reduces the frequency, rate or extent of small GTPase mediated signal transduction.
Identifier: GO:0051058
Synonyms: down regulation of small GTPase mediated signal transduction; down-regulation of small GTPase mediated signal transduction; downregulation of small GTPase mediated signal transduction; negative regulation of small GTPase-mediated signal transduction
Parent terms: is a regulation of small GTPase mediated signal transduction; is a negative regulation of intracellular signal transduction
Regulates: negatively regulates small GTPase-mediated signal transduction
Child terms with annotated genes: negative regulation of Rac protein signal transduction (2); negative regulation of Rho protein signal transduction (6); negative regulation of Ras protein signal transduction (11)
